Organism: Caenorhabditis elegans
Source: Gene Ontology annotations
Aspect: molecular function
Evidence codes: IBA biological aspect of ancestor; IEA electronic annotation

Genes annotated directly (1):
- pdfr-1 (Calcitonin receptor-like protein 1): enables, IBA; IEA

Genes annotated directly: enables, IEA; IBA (12):
- dmsr-1 (G-protein coupled receptor dmsr-1)
- dmsr-2 (G-protein coupled receptors family 1 profile domain-containing protein)
- dmsr-3 (G-protein coupled receptors family 1 profile domain-containing protein)
- dmsr-4 (G-protein coupled receptors family 1 profile domain-containing protein)
- dmsr-5 (G-protein coupled receptors family 1 profile domain-containing protein)
- dmsr-6 (G-protein coupled receptors family 1 profile domain-containing protein)
- dmsr-7 (G-protein coupled receptors family 1 profile domain-containing protein)
- dmsr-8 (G-protein coupled receptors family 1 profile domain-containing protein)
- egl-6 (G-protein coupled receptors family 1 profile domain-containing protein)
- K01A6.6 (G_PROTEIN_RECEP_F1_2 domain-containing protein)
- sprr-2 (Sex peptide receptor-related protein 2)
- sprr-3 (G-protein coupled receptors family 1 profile domain-containing protein)

Genes annotated directly: enables, IEA (131):
C25F9.13, C29F9.8, dmsr-10, dmsr-11, dmsr-12, dmsr-13, dmsr-14, dmsr-15, dmsr-16, dmsr-9, F09C6.16, F38E1.6, F40A3.7, K03H6.1, M01G12.16, M03F8.7, npr-38, sqr-1, srw-1, srw-10, srw-100, srw-101, srw-102, srw-103, srw-107,
srw-108, srw-109, srw-11, srw-111, srw-112, srw-113, srw-115, srw-117, srw-118, srw-119, srw-12, srw-120, srw-121, srw-122, srw-123, srw-124, srw-127, srw-129, srw-13, srw-130, srw-133, srw-134, srw-135, srw-136, srw-137,
srw-138, srw-139, srw-14, srw-140, srw-141, srw-142, srw-143, srw-144, srw-145, srw-15, srw-16, srw-17, srw-19, srw-2, srw-20, srw-21, srw-22, srw-23, srw-24, srw-26, srw-29, srw-3, srw-31, srw-32, srw-33,
srw-34, srw-35, srw-36, srw-38, srw-39, srw-4, srw-40, srw-41, srw-42, srw-43, srw-44, srw-48, srw-51, srw-53, srw-54, srw-55, srw-56, srw-57, srw-59, srw-6, srw-60, srw-61, srw-62, srw-63, srw-66,
srw-67, srw-68, srw-69, srw-7, srw-71, srw-72, srw-73, srw-76, srw-77, srw-79, srw-8, srw-82, srw-83, srw-84, srw-85, srw-87, srw-88, srw-89, srw-9, srw-90, srw-91, srw-94, srw-95, srw-97, srw-98,
srw-99, T26H8.4, T26H8.5, T27C5.10, Y70C5A.4, Y75B12B.10

Genes annotated directly: enables, IBA (14):
- npr-14 (G-protein coupled receptors family 1 profile domain-containing protein)
- sprr-1 (G-protein coupled receptors family 1 profile domain-containing protein)
- npr-27 (G-protein coupled receptors family 1 profile domain-containing protein)
- gnrr-6 (G-protein coupled receptors family 1 profile domain-containing protein)
- ZC266.1 (G-protein coupled receptors family 1 profile domain-containing protein)
- gnrr-5 (G-protein coupled receptors family 1 profile domain-containing protein)
- daf-38 (G-protein coupled receptor daf-38)
- gnrr-3 (G-protein coupled receptors family 1 profile domain-containing protein)
- gnrr-2 (G-protein coupled receptors family 1 profile domain-containing protein)
- seb-3 (G_PROTEIN_RECEP_F2_4 domain-containing protein)
- npr-21 (G-protein coupled receptors family 1 profile domain-containing protein)
- dhrr-1 (G_PROTEIN_RECEP_F2_4 domain-containing protein)
- fshr-1 (G-protein coupled receptors family 1 profile domain-containing protein)
- AH9.4 (putative G-protein coupled receptor AH9.4)

Further genes annotated to more specific terms (48):
ador-1 aex-2 aexr-1 aexr-2 aexr-3 C09F12.3 C34B4.3 C39B10.1 ckr-1 ckr-2 daf-37 dcar-1 F13H6.5 F52D10.4 frpr-10 frpr-15 frpr-19 frpr-7 frpr-8 frpr-9 glb-33 gnrr-1 gnrr-7 nmur-1 nmur-2
npr-1 npr-10 npr-11 npr-12 npr-13 npr-2 npr-22 npr-34 npr-37 npr-4 npr-41 npr-43 npr-44 npr-5 npr-6 npr-7 npr-8 R13H4.7 srv-34 T02D1.4 tkr-1 tkr-2 tkr-3

GO term: G protein-coupled peptide receptor activity
Combining with a peptide and transmitting the signal across the membrane by activating an associated G-protein; promotes the exchange of GDP for GTP on the alpha subunit of a heterotrimeric G-protein complex.
Identifier: GO:0008528
Synonyms: G protein coupled peptide receptor activity; G-protein coupled peptide receptor activity; peptide receptor activity, G protein coupled; peptide receptor activity, G-protein coupled
Parent terms: is a peptide receptor activity; is a G protein-coupled receptor activity
Child terms with annotated genes: vasopressin receptor activity (1); neuropeptide receptor activity (49); calcitonin family receptor activity (1)
